MOG
Homo sapiens, miEAA, miRTarBase mature

microRNAs (36):
hsa-miR-1304-3p hsa-miR-1343-3p hsa-miR-200c-5p hsa-miR-23a-5p hsa-miR-23b-5p hsa-miR-3185 hsa-miR-3664-5p hsa-miR-3672 hsa-miR-4428 hsa-miR-4524a-3p hsa-miR-4695-3p hsa-miR-4714-5p hsa-miR-4772-3p hsa-miR-4797-5p hsa-miR-498-5p hsa-miR-5001-3p hsa-miR-5007-5p hsa-miR-514a-5p hsa-miR-5197-3p hsa-miR-550a-3p hsa-miR-550b-3p hsa-miR-660-3p hsa-miR-6736-3p hsa-miR-6742-3p hsa-miR-6778-3p
hsa-miR-6783-3p hsa-miR-6787-3p hsa-miR-6791-3p hsa-miR-6829-3p hsa-miR-6836-3p hsa-miR-6852-5p hsa-miR-6864-3p hsa-miR-6890-3p hsa-miR-8055 hsa-miR-924 hsa-miR-939-3p
